Sensory seeking
Homo sapiens, Human Phenotype Ontology gene annotations

Unusual interest in sensory aspects of the environment.

Identifier: HP:4000079
Parent terms: is a Sensory behavioral abnormality
Child terms with annotated genes: Self hugging (2); Tactile sensory seeking (44); Vestibular sensory seeking (2)

Genes with this phenotype in their diseases (5):
- IKZF2 (IKAROS family zinc finger 2): ICHAD syndrome (OMIM:621234, 1/1)
- PRKAR1B (protein kinase cAMP-dependent type I regulatory subunit beta): Marbach-Schaaf neurodevelopmental syndrome (OMIM:619680, 1/6)
- RNU4-2 (RNA, U4 small nuclear 2): neurodevelopmental disorder with hypotonia, brain anomalies, distinctive facies, and absent language (OMIM:620851, 1/1)
- RFX7 (regulatory factor X7): intellectual developmental disorder, autosomal dominant 71, with behavioral abnormalities (OMIM:620330, 2/11)
- KDM6B (lysine demethylase 6B): neurodevelopmental disorder with coarse facies and mild distal skeletal abnormalities (OMIM:618505, 1/21)

Further genes annotated to more specific terms (46):
- AIPL1 (AIP like 1 HSP90 co-chaperone)
- ALMS1 (ALMS1 centrosome and basal body associated protein)
- ATP10A (ATPase phospholipid transporting 10A (putative))
- CABP4 (calcium binding protein 4)
- CEP290 (centrosomal protein 290)
- CHMP2B (charged multivesicular body protein 2B)
- CRB1 (crumbs cell polarity complex component 1)
- CRLS1 (cardiolipin synthase 1)
- CRX (cone-rod homeobox)
- DCTN1 (dynactin subunit 1)
- GDF6 (growth differentiation factor 6)
- GRN (granulin precursor)
- GUCY2D (guanylate cyclase 2D, retinal)
- IFT140 (intraflagellar transport 140)
- IMPDH1 (inosine monophosphate dehydrogenase 1)
- IQCB1 (IQ motif containing B1)
- KCNJ13 (potassium inwardly rectifying channel subfamily J member 13)
- KLHL20 (kelch like family member 20)
- LCA5 (lebercilin LCA5)
- LRAT (lecithin retinol acyltransferase)
- MAPT (microtubule associated protein tau)
- MSL2 (MSL complex subunit 2)
- MYT1L (myelin transcription factor 1 like)
- NMNAT1 (nicotinamide nucleotide adenylyltransferase 1)
- OTX2 (orthodenticle homeobox 2)
- PCYT1A (phosphate cytidylyltransferase 1A, choline)
- PRNP (prion protein (Kanno blood group))
- PRPH2 (peripherin 2)
- PSEN1 (presenilin 1)
- RAI1 (retinoic acid induced 1)
- RD3 (RD3 regulator of GUCY2D)
- RDH12 (retinol dehydrogenase 12)
- RPE65 (retinoid isomerohydrolase RPE65)
- RPGRIP1 (RPGR interacting protein 1)
- SHANK3 (SH3 and multiple ankyrin repeat domains 3)
- SNRPN (small nuclear ribonucleoprotein polypeptide N)
- SPATA7 (spermatogenesis associated 7)
- SQSTM1 (sequestosome 1)
- TAF4 (TATA-box binding protein associated factor 4)
- TMEM106B (transmembrane protein 106B)
- TREM2 (triggering receptor expressed on myeloid cells 2)
- TUBB4B (tubulin beta 4B class IVb)
- TULP1 (TUB like protein 1)
- UBE3A (ubiquitin protein ligase E3A)
- USP45 (ubiquitin specific peptidase 45)
- VCP (valosin containing protein)
